nitrite reductase activity
Escherichia coli K-12, Gene Ontology annotations

Catalysis of the reaction: nitrite + acceptor = product(s) of nitrate reduction + reduced acceptor.

Identifier: GO:0098809
Parent terms: is a oxidoreductase activity, acting on other nitrogenous compounds as donors
Child terms with annotated genes: nitrite reductase [NAD(P)H] activity (2); nitrite reductase (cytochrome, ammonia-forming) activity (4)
Aspect: molecular function
Evidence codes: IBA biological aspect of ancestor; IDA direct assay; IEA electronic annotation

Genes annotated directly (2):
- nirB (nitrite reductase (NADH) large subunit): enables, IEA
- ytfE: enables, IDA PMID:35416044; IBA

Further genes annotated to more specific terms (5):
- nrfC (putative menaquinol-cytochrome c reductase 4Fe-4S subunit)
- ydhX (putative 4Fe-4S ferredoxin-like protein YdhX)
- nrfB (periplasmic nitrite reductase penta-heme c-type cytochrome)
- nirD (nitrite reductase (NADH) small subunit)
- nrfA (cytochrome c552 nitrite reductase)
